indole-3-glycerol-phosphate synthase activity
Escherichia coli K-12, Gene Ontology annotations

Catalysis of the reaction: 1-(2-carboxyphenylamino)-1-deoxy-D-ribulose 5-phosphate = 1-(indol-3-yl)glycerol 3-phosphate + CO2 + H2O.

Identifier: GO:0004425
Parent terms: is a carboxy-lyase activity
Aspect: molecular function
Evidence codes: IBA biological aspect of ancestor; IDA direct assay; IEA electronic annotation

Genes annotated directly (1):
- trpC (fused indole-3-glycerol phosphate synthase/phosphoribosylanthranilate isomerase): enables, IDA PMID:5332729; IEA; IBA
